Behcet's disease
Caenorhabditis elegans, Alliance of Genome Resources disease annotations

An autoimmune disease that is characterized by mucocutaneous manifestations, including recurrent oral and genital ulcerations, ocular manifestations, especially chronic relapsing uveitis, and systemic vasculitis involving arteries and veins of all sizes.

Identifier: DOID:13241
Synonyms: Adamantiades-Behcet disease; Adamantiades-Behcet Diseases; BD; Behcet's Syndrome; Behcet disease; Behcet Syndrome
Parent terms: is a autoimmune disease of cardiovascular system; is a anterior uveitis; is a mouth disease; is a primary immunodeficiency disease; is a vasculitis; is a Hereditary Autoinflammatory Diseases; is a vascular skin disease
Evidence codes: IEA electronic annotation

Associated genes (36):
- acn-1 (Inactive angiotensin-converting enzyme-related protein): implicated via orthology, IEA based on ACE (Hsa)
- B0205.4 (L-Fucosyltransferase): implicated via orthology, IEA based on FUT2 (Hsa)
- ctl-1 (Catalase-2): marker via orthology, IEA based on CAT (Hsa)
- ctl-2 (Peroxisomal catalase 1): marker via orthology, IEA based on CAT (Hsa)
- ctl-3 (Catalase): marker via orthology, IEA based on CAT (Hsa)
- daf-12 (Nuclear hormone receptor HR3;Nuclear hormone receptor family member daf-12): implicated via orthology, IEA based on VDR (Hsa)
- dhcr-7 (7-dehydrocholesterol reductase): implicated via orthology, IEA based on DHCR7 (Hsa)
- F02D8.4 (Peptidase M14 domain-containing protein): marker via orthology, IEA based on CPB2 (Hsa)
- K03B8.6 (uncharacterized protein): marker via orthology, IEA based on MMP9 (Hsa)
- mec-6 (Mechanosensory abnormality protein 6): marker via orthology, IEA based on PON1 (Hsa)
- nhr-48 (Nuclear hormone receptor family member nhr-48;Nuclear receptor domain-containing protein): implicated via orthology, IEA based on VDR (Hsa)
- pgp-1 (Multidrug resistance protein pgp-1): implicated via orthology, IEA based on ABCB1 (Hsa)
- pgp-12 (P-GlycoProtein related): implicated via orthology, IEA based on ABCB1 (Hsa)
- pgp-14 (P-glycoprotein 14): implicated via orthology, IEA based on ABCB1 (Hsa)
- pgp-2 (ABC-type xenobiotic transporter): implicated via orthology, IEA based on ABCB1 (Hsa)
- pgp-3 (Multidrug resistance protein pgp-3): implicated via orthology, IEA based on ABCB1 (Hsa)
- pgp-4 (P-GlycoProtein related): implicated via orthology, IEA based on ABCB1 (Hsa)
- pgp-5 (P-GlycoProtein related): implicated via orthology, IEA based on ABCB1 (Hsa)
- pgp-6 (P-GlycoProtein related): implicated via orthology, IEA based on ABCB1 (Hsa)
- pgp-7 (P-GlycoProtein related): implicated via orthology, IEA based on ABCB1 (Hsa)
- pgp-8 (P-GlycoProtein related): implicated via orthology, IEA based on ABCB1 (Hsa)
- pgp-9 (P-GlycoProtein related): implicated via orthology, IEA based on ABCB1 (Hsa)
- poml-2 (Arylesterase): marker via orthology, IEA based on PON1 (Hsa)
- poml-3 (SMP-30/Gluconolactonase/LRE-like region domain-containing protein): marker via orthology, IEA based on PON1 (Hsa)
- poml-4 (Arylesterase): marker via orthology, IEA based on PON1 (Hsa)
- ptpn-22 (Protein-tyrosine-phosphatase): implicated via orthology, IEA based on PTPN22 (Hsa)
- smf-1 (NRAMP-like transporter smf-1): implicated via orthology, IEA based on SLC11A1 (Hsa)
- smf-2 (NRAMP-like transporter smf-2): implicated via orthology, IEA based on SLC11A1 (Hsa)
- smf-3 (NRAMP-like transporter smf-3): implicated via orthology, IEA based on SLC11A1 (Hsa)
- sod-1 (Superoxide dismutase): marker via orthology, IEA based on SOD1 (Hsa)
- sod-5 (Superoxide dismutase): marker via orthology, IEA based on SOD1 (Hsa)
- srp-2 (Serpin domain-containing protein): marker via orthology, IEA based on SERPINE1 (Hsa)
- srp-8 (Serpin domain-containing protein): marker via orthology, IEA based on SERPINE1 (Hsa)
- sta-1 (Signal transducer and activator of transcription 1): implicated via orthology, IEA based on STAT3 (Hsa), STAT4 (Hsa)
- T06A4.1 (Peptidase M14 domain-containing protein;Zinc carboxypeptidase A 1): marker via orthology, IEA based on CPB2 (Hsa)
- zmp-5 (Peptidase metallopeptidase domain-containing protein): marker via orthology, IEA based on MMP2 (Hsa)
